Organism: Mus musculus
Source: Gene Ontology annotations
Aspect: biological process
Evidence codes: IEA electronic annotation; IMP mutant phenotype; ISO sequence orthology

Genes annotated directly (3):
- Atp2a2 (ATPase, Ca++ transporting, cardiac muscle, slow twitch 2): acts upstream of or within, IMP PMID:30188326 | involved in, IEA; ISO
- Atp2a1 (ATPase, Ca++ transporting, cardiac muscle, fast twitch 1): involved in, IEA; ISO
- Tmtc4 (transmembrane and tetratricopeptide repeat containing 4): acts upstream of or within, IMP (occurs in cochlea) PMID:30188326

GO term: positive regulation of endoplasmic reticulum calcium ion concentration
Any process that increases the concentration of calcium ions in the endoplasmic reticulum.
Identifier: GO:0032470
Synonyms: elevation of calcium ion concentration in endoplasmic reticulum; elevation of endoplasmic reticulum calcium ion concentration; elevation of ER calcium ion concentration; endoplasmic reticulum calcium ion concentration elevation
Parent terms: is a endoplasmic reticulum calcium ion homeostasis
